Organism: Homo sapiens
Source: DisGeNET, all sources
Class: Sign or Symptom

Score below 0.1, mostly text-mined (9):
BDNF CELA1 GUCY2C LYZ NPR3 S100A12 SST HNF1B CELA3A

Disease: Chronic abdominal pain
UMLS: C0232491
